# regulation of lymphocyte differentiation

Organism: Gallus gallus
Source: Gene Ontology annotations
Aspect: biological process
Evidence codes: IEA electronic annotation

Any process that modulates the frequency, rate or extent of lymphocyte differentiation.

Genes annotated directly (1):
- IKZF3 (IKAROS family zinc finger 3): involved in, IEA

Further genes annotated to more specific terms (55):
A0A3Q3ASC7, A0A8V0XY91, A0A8V0YNK0, ABL1, AMBRA1, ANXA1, ASCL2, ATP11C, BCL6, BMP4, BRD2, CRTAM, DUSP10, EP300, FANCA, FOXJ1, FOXN1, GAS6, GATA3, GLI3, IHH, INPP5D, IRF1, JAK3, KCNK18,
LOXL3, NCKAP1L, NFKBIZ, OPA1, PCASP1, PCID2, PCK1, PIK3R6, PPP1R36, PRDM1, PRELID1, PRKCZ, PRKDC, RAG1, RARA, RASGRP1, RC3H1, RC3H2, RHOH, RUNX3, SFRP1, SHH, SOX12, TBX21, TMEM131L,
TOX, ZBTB7B, ZC3H12A, ZFP36L2, ZMIZ1

Identifier: GO:0045619
Parent terms: is a regulation of lymphocyte activation; is a regulation of leukocyte differentiation
Regulates: regulates lymphocyte differentiation
Child terms with annotated genes: regulation of natural killer cell differentiation (4); regulation of B cell differentiation (8); regulation of T cell differentiation (47); negative regulation of lymphocyte differentiation (17); positive regulation of lymphocyte differentiation (33)
